Organism: Xenopus laevis
Source: Gene Ontology annotations
Aspect: biological process
Evidence codes: ISS sequence or structural similarity

Genes annotated directly (3):
- fmr1.L (fragile X messenger ribonucleoprotein 1 L homeolog): acts upstream of or within, ISS
- fmr1.S (fragile X messenger ribonucleoprotein 1 S homeolog): acts upstream of or within, ISS
- llph.S (LLPH S homeolog): acts upstream of or within, ISS

GO term: positive regulation of dendritic spine development
Any process that increases the rate, frequency, or extent of dendritic spine development, the process whose specific outcome is the progression of the dendritic spine over time, from its formation to the mature structure.
Identifier: GO:0060999
Parent terms: is a positive regulation of developmental process; is a regulation of dendritic spine development
Regulates: positively regulates dendritic spine development
